Organism: Candida albicans SC5314
Source: Gene Ontology annotations
Aspect: biological process
Further genes annotated only to more specific terms: 956
Evidence codes: IEA electronic annotation

Genes annotated directly (2):
- BNI1 (formin): acts upstream of or within, IEA
- BNR1 (Bnr1p): acts upstream of or within, IEA

GO term: cellular component organization
A process that results in the assembly, arrangement of constituent parts, or disassembly of a cellular component.
Identifier: GO:0016043
Synonyms: cell organisation; cellular component organisation at cellular level; cellular component organisation in other organism; cellular component organization at cellular level; cellular component organization in other organism
Parent terms: is a cellular component organization or biogenesis
Child terms with annotated genes: chromatin organization (121); organelle organization (584); endomembrane system organization (82); cellular component disassembly (37); cellular component assembly (370); microtubule organizing center organization (12); regulation of cellular component size (18); cellular anatomical entity morphogenesis (13); protein-containing complex organization (241); cellular component maintenance (1); actin cortical patch organization (12); external encapsulating structure organization (150); membrane organization (147); supramolecular fiber organization (53)
